Gene set: Xanthinuria
Species: Homo sapiens
Database: Harmonizome dataset DISEASES Text-mining Gene-Disease Association Evidence Scores 2025
Description: A purine-pyrimidine metabolic disorder characterized by deficiency of xanthine oxidase, resulting in excretion of large amounts of xanthine in the urine and the formation of xanthine stones. (Human Disease Ontology, DOID_0060236)
Set type: disease
Association: gene-disease associations from automated text-mining of biomedical literature
Measurement: association by text-mining

Genes (105):
MOCOS, AOX1, XDH, SUOX, SLC22A12, SLC2A9, MOCS1, MOCS2, SLC7A9, APRT, AGXT, HPRT1, PNP, GDA, GRHPR, HOGA1, SLC3A1, ADSL, CLDN16, SLC17A1, ACOX1, SLC17A3, SLC26A1, SLC34A3, TEX44,
GPHN, UBTD1, CLCN5, UPB1, UMOD, OR13F1, OR10G4, TPMT, PAAF1, AVP, MLYCD, TBCK, PRPS1, SLC22A13, ALDH16A1, UMPS, SLC34A1, PABPC4L, OCRL, HMGCL, MDN1, NT5C3A, CYB5B, XPA, OR2C1,
CLDN19, SLC61A1, GINM1, AGXT2, NANS, CYB5A, LEO1, ABCG2, CASR, ZNF740, CPS1, SLC28A1, OR4C3, SLC22A11, ACR, DPYS, MOCS3, UQCRQ, KCNJ4, DGUOK, KCNJ12, ITIH6, MT1H, PPAT, TRPV5,
GAL3ST3, C6orf141, SLC5A6, ITPA, UQCRB, PDP2, IMPDH1, SLC9A2, ADA, CYB5R5, IGSF6, SLC22A6, INSRR, DNAH8, ERMAP, COX6B1, SLC25A15, MYL1, BTN1A1, CYB5R4, BTNL3, NAGS, CWC25, CYB5R2, TLCD1,
ATP6V0A4, SPATA17, BTN2A2, CYB5R1, LGALS4
